cleavage apparatus septin structure
Schizosaccharomyces pombe, Gene Ontology annotations

Any of a series of structures composed of septins and septin-associated proteins localized to the cleavage plane which are involved in cytokinesis.

Identifier: GO:0032161
Parent terms: is a cellular anatomical structure; part of cell cortex; part of cell division site; part of septin cytoskeleton
Child terms with annotated genes: prospore septin ring (4); medial cortex septin ring (9)
Aspect: cellular component
Evidence codes: IEA electronic annotation

Genes annotated directly: located in, IEA (5):
- spn2 (septin spn2)
- spn4 (septin Spn4)
- spn5 (meiotic septin Spn5)
- spn6 (septin Spn6)
- spn7 (meiotic septin Spn7)

Further genes annotated to more specific terms (7):
- for3 (formin For3)
- gef3 (RhoGEF for Cdc42/Rho3/Rho4 (Gef3))
- knk1 (AAA family ATPase)
- mid2 (septin ring organizing protein)
- myo2 (myosin II heavy chain myo2)
- spn1 (septin Spn1)
- spn3 (mitotic septin Spn3)
